# matrix side of mitochondrial inner membrane

Organism: Saccharomyces cerevisiae S288C
Source: Gene Ontology annotations
Aspect: cellular component
Evidence codes: IDA direct assay

The leaflet of a mitochondrial inner membrane that faces the matrix, including any protein embedded in, attached to, or peripherally associated with it.

Genes annotated directly (7):
- DPC29 (post-initiation translation factor DPC29): is active in, IDA PMID:36620885
- GEP5 (Gep5p): located in, IDA PMID:30759361
- MRX8 (translation initiation/elongation factor MRX8): is active in, IDA PMID:34432493
- PET130 (Pet130p): located in, IDA PMID:30759361
- QCR7 (ubiquinol--cytochrome-c reductase subunit 7): located in, IDA PMID:18390544
- RRG1 (Rrg1p): located in, IDA PMID:30759361
- RRG8 (Rrg8p): located in, IDA PMID:30759361

Identifier: GO:0099617
Parent terms: is a lumenal side of membrane; part of mitochondrial inner membrane
